# Hydatidosis

Organism: Homo sapiens
Source: Enrichr library Rare Diseases GeneRIF Gene Lists
Set type: genes associated with a disease
Resource: https://www.ncbi.nlm.nih.gov/gene/about-generif

Genes (30):
- ADAM33 (ADAM metallopeptidase domain 33)
- AFP (alpha fetoprotein)
- CMA1 (chymase 1)
- CYP1A1 (cytochrome P450 family 1 subfamily A member 1)
- HLA-A (major histocompatibility complex, class I, A)
- HLA-B (major histocompatibility complex, class I, B)
- HLA-C (major histocompatibility complex, class I, C)
- HLA-DQB1 (major histocompatibility complex, class II, DQ beta 1)
- HLA-DRB1 (major histocompatibility complex, class II, DR beta 1)
- HLA-DRB5 (major histocompatibility complex, class II, DR beta 5)
- IGF1 (insulin like growth factor 1)
- IL10 (interleukin 10)
- IL17A (interleukin 17A)
- IL4 (interleukin 4)
- IL6 (interleukin 6)
- INS (insulin)
- KRT19 (keratin 19)
- MAPK1 (mitogen-activated protein kinase 1)
- MAPK14 (mitogen-activated protein kinase 14)
- MAPK3 (mitogen-activated protein kinase 3)
- MAPK8 (mitogen-activated protein kinase 8)
- MIR146A (microRNA 146a)
- MIR155 (microRNA 155)
- MIRLET7I (microRNA let-7i)
- RNASE3 (ribonuclease A family member 3)
- TAP1 (transporter 1, ATP binding cassette subfamily B member)
- TAP2 (transporter 2, ATP binding cassette subfamily B member)
- TGFB1 (transforming growth factor beta 1)
- TLR2 (toll like receptor 2)
- TLR4 (toll like receptor 4)
